negative regulation of chaperone-mediated autophagy (GO:1904715)
Mus musculus, miEAA, GO Annotations indirect mature

microRNAs (23):
- mmu-miR-1195
- mmu-miR-139-5p
- mmu-miR-21a-3p
- mmu-miR-290a-5p
- mmu-miR-292a-5p
- mmu-miR-3076-3p
- mmu-miR-3082-5p
- mmu-miR-3089-5p
- mmu-miR-338-3p
- mmu-miR-339-5p
- mmu-miR-3470b
- mmu-miR-34a-5p
- mmu-miR-34b-5p
- mmu-miR-34c-5p
- mmu-miR-449a-5p
- mmu-miR-449b
- mmu-miR-449c-5p
- mmu-miR-546
- mmu-miR-665-3p
- mmu-miR-759
- mmu-miR-7a-1-3p
- mmu-miR-7a-2-3p
- mmu-miR-804
